Organism: Homo sapiens
Source: Enrichr library Orphanet Augmented 2021
Set type: genes associated with a disease
Resource: http://www.orphadata.org/

Genes (101):
- KLHL17 (kelch like family member 17)
- CCDC61 (coiled-coil domain containing 61)
- PNPLA2 (patatin like domain 2, triacylglycerol lipase)
- FBXL6 (F-box and leucine rich repeat protein 6)
- ZBTB48 (zinc finger and BTB domain containing 48)
- RCE1 (Ras converting CAAX endopeptidase 1)
- INTS11 (integrator complex subunit 11)
- STK11IP (serine/threonine kinase 11 interacting protein)
- TP53I13 (tumor protein p53 inducible protein 13)
- DCAF15 (DDB1 and CUL4 associated factor 15)
- TRMT1 (tRNA methyltransferase 1)
- ARRDC1 (arrestin domain containing 1)
- RFXANK (regulatory factor X associated ankyrin containing protein)
- IKBKG (inhibitor of nuclear factor kappa B kinase regulatory subunit gamma)
- HDAC10 (histone deacetylase 10)
- RNF126 (ring finger protein 126)
- PNKP (polynucleotide kinase 3'-phosphatase)
- ZC3H3 (zinc finger CCCH-type containing 3)
- SBNO2 (strawberry notch homolog 2)
- SIRT7 (sirtuin 7)
- RAD9A (RAD9 checkpoint clamp component A)
- NT5C (5', 3'-nucleotidase, cytosolic)
- SIRT6 (sirtuin 6)
- SF3A2 (splicing factor 3a subunit 2)
- LRCH4 (leucine rich repeats and calponin homology domain containing 4)
- PPP1R35 (protein phosphatase 1 regulatory subunit 35)
- STX10 (syntaxin 10)
- OGFOD2 (2-oxoglutarate and iron dependent oxygenase domain containing 2)
- BRAT1 (BRCA1 associated ATM activator 1)
- TEDC1 (tubulin epsilon and delta complex 1)
- POLD1 (DNA polymerase delta 1, catalytic subunit)
- TRMT2A (tRNA methyltransferase 2A)
- KMT5C (lysine methyltransferase 5C)
- HSF1 (heat shock transcription factor 1)
- AXIN1 (axin 1)
- CAPN10 (calpain 10)
- SLC75A1 (solute carrier family 75 member 1)
- STARD3 (StAR related lipid transfer domain containing 3)
- SELENOO (selenoprotein O)
- EML3 (EMAP like 3)
- C1orf159 (chromosome 1 open reading frame 159)
- FAM174C (family with sequence similarity 174 member C)
- ZGPAT (zinc finger CCCH-type and G-patch domain containing)
- FAAP100 (FA core complex associated protein 100)
- ALDH16A1 (aldehyde dehydrogenase 16 family member A1)
- MIIP (migration and invasion inhibitory protein)
- CSNK1G2 (casein kinase 1 gamma 2)
- PIDD1 (p53-induced death domain protein 1)
- HEXD (hexosaminidase D)
- PGLS (6-phosphogluconolactonase)
- TMEM259 (transmembrane protein 259)
- GLI4 (GLI family zinc finger 4)
- TRAF2 (TNF receptor associated factor 2)
- YJU2B (YJU2 splicing factor homolog B)
- E4F1 (E4F transcription factor 1)
- INO80E (INO80 complex subunit E)
- MAP2K2 (mitogen-activated protein kinase kinase 2)
- OGFR (opioid growth factor receptor)
- ZBTB17 (zinc finger and BTB domain containing 17)
- TELO2 (telomere maintenance 2)
- IRF3 (interferon regulatory factor 3)
- TRABD (TraB domain containing)
- ABCA7 (ATP binding cassette subfamily A member 7)
- ADCK5 (aarF domain containing kinase 5)
- CLASRP (CLK4 associating serine/arginine rich protein)
- SPPL2B (signal peptide peptidase like 2B)
- PRKD2 (protein kinase D2)
- DUS3L (dihydrouridine synthase 3 like)
- CHTF18 (chromosome transmission fidelity factor 18)
- BAX (BCL2 associated X, apoptosis regulator)
- RFX1 (regulatory factor X1)
- NOC4L (nucleolar complex associated 4 homolog)
- SAP25 (Sin3A associated protein 25)
- MED25 (mediator complex subunit 25)
- HGS (hepatocyte growth factor-regulated tyrosine kinase substrate)
- PAXX (PAXX non-homologous end joining factor)
- CXXC1 (CXXC finger protein 1)
- TYK2 (tyrosine kinase 2)
- LMF2 (lipase maturation factor 2)
- CAPN15 (calpain 15)
- ZNF628 (zinc finger protein 628)
- FPGS (folylpolyglutamate synthase)
- CLCN7 (Cl-/H+ antiporter 7)
- TAFAZZIN (tafazzin, phospholipid-lysophospholipid transacylase)
- MUTYH (mutY DNA glycosylase)
- DHX34 (DExH-box helicase 34)
- CCDC22 (CCC complex scaffolding subunit CCDC22)
- SHKBP1 (SH3KBP1 binding protein 1)
- ATG4B (autophagy related 4B cysteine peptidase)
- TEPSIN (TEPSIN adaptor related protein complex 4 accessory protein)
- LRRC45 (leucine rich repeat containing 45)
- RHOT2 (ras homolog family member T2)
- RABEP2 (rabaptin, RAB GTPase binding effector protein 2)
- TAF1C (TATA-box binding protein associated factor, RNA polymerase I subunit C)
- NDOR1 (NADPH dependent diflavin oxidoreductase 1)
- AP5Z1 (adaptor related protein complex 5 subunit zeta 1)
- DUS1L (dihydrouridine synthase 1 like)
- PEX16 (peroxisomal biogenesis factor 16)
- ARHGEF1 (Rho guanine nucleotide exchange factor 1)
- AMDHD2 (amidohydrolase domain containing 2)
- RPS6KB2 (ribosomal protein S6 kinase B2)

Set: Ataxia-oculomotor apraxia type 4 ORPHA:459033
